Organism: Homo sapiens
Source: Enrichr library Pfam InterPro Domains
Set type: genes whose proteins contain a domain or belong to a family
Resource: ftp://ftp.ebi.ac.uk/pub/databases/interpro/

Genes (66):
- TRIM14 (tripartite motif containing 14)
- TRIM27 (tripartite motif containing 27)
- TRIM31 (tripartite motif containing 31)
- TRIM45 (tripartite motif containing 45)
- TRIM28 (tripartite motif containing 28)
- TRIM50 (tripartite motif containing 50)
- TRIM42 (tripartite motif containing 42)
- TRIM35 (tripartite motif containing 35)
- BSPRY (B-box and SPRY domain containing)
- TRIM54 (tripartite motif containing 54)
- TRIM60 (tripartite motif containing 60)
- TRIM61 (tripartite motif containing 61)
- TRIM10 (tripartite motif containing 10)
- LOC283116
- MID1 (midline 1)
- TRIM47 (tripartite motif containing 47)
- TRIM39 (tripartite motif containing 39)
- TRIM36 (tripartite motif containing 36)
- TRIM17 (tripartite motif containing 17)
- PML (PML nuclear body scaffold)
- MID2 (midline 2)
- TRIM7 (tripartite motif containing 7)
- TRIM74 (tripartite motif containing 74)
- ZBBX (zinc finger B-box domain containing)
- IPR000315
- TRIM3 (tripartite motif containing 3)
- TRIM75 (tripartite motif containing 75)
- TRIM72 (tripartite motif containing 72)
- TRIM5 (tripartite motif containing 5)
- TRIM56 (tripartite motif containing 56)
- TRIM37 (tripartite motif containing 37)
- TRIM58 (tripartite motif containing 58)
- TRIM34 (tripartite motif containing 34)
- TRIM4 (tripartite motif containing 4)
- TRIM24 (tripartite motif containing 24)
- TRIM44 (TRIM family member 44)
- TRIM52 (tripartite motif containing 52)
- TRIM55 (tripartite motif containing 55)
- TRIM29 (tripartite motif containing 29)
- MEFV (MEFV innate immunity regulator, pyrin)
- TRIM49 (tripartite motif containing 49)
- TRIM67 (tripartite motif containing 67)
- TRIM71 (tripartite motif containing 71)
- TRIM43 (tripartite motif containing 43)
- TRIM33 (tripartite motif containing 33)
- TRIM73 (tripartite motif containing 73)
- TRIM62 (tripartite motif containing 62)
- TRIM6 (tripartite motif containing 6)
- TRIM13 (tripartite motif containing 13)
- TRIM23 (tripartite motif containing 23)
- TRIM63 (tripartite motif containing 63)
- TRIM46 (tripartite motif containing 46)
- TRIM21 (tripartite motif containing 21)
- TRIM41 (tripartite motif containing 41)
- TRIM16 (tripartite motif containing 16)
- TRIM38 (tripartite motif containing 38)
- TRIM65 (tripartite motif containing 65)
- TRIM11 (tripartite motif containing 11)
- TRIM68 (tripartite motif containing 68)
- TRIM59 (tripartite motif containing 59)
- TRIM26 (tripartite motif containing 26)
- TRIM15 (tripartite motif containing 15)
- TRIM2 (tripartite motif containing 2)
- TRIM9 (tripartite motif containing 9)
- TRIM22 (tripartite motif containing 22)
- RNF207 (ring finger protein 207)

Gene list: Znf Bbox
